Organism: Homo sapiens
Source: Enrichr library PFOCR Pathways 2023
Set type: genes read from a pathway figure of a published paper
Resource: https://pfocr.wikipathways.org/

Genes (9):
BOC GAST GLI2 NODAL SHH SMAD1 SMAD2 SMAD5 SMO

Set: PMC4268052 F6
Study: PMC4268052
